Organism: Mus musculus
Source: miEAA, GO Annotations indirect mature

microRNAs (29):
- mmu-miR-3473c
- mmu-miR-122-5p
- mmu-miR-17-5p
- mmu-miR-34b-5p
- mmu-miR-96-3p
- mmu-miR-466i-5p
- mmu-miR-466d-5p
- mmu-miR-362-3p
- mmu-miR-377-3p
- mmu-miR-3059-5p
- mmu-miR-466f-3p
- mmu-miR-140-5p
- mmu-miR-467f
- mmu-miR-466k
- mmu-miR-124-3p
- mmu-miR-343
- mmu-miR-365-3p
- mmu-miR-590-3p
- mmu-miR-876-3p
- mmu-miR-470-5p
- mmu-miR-466i-3p
- mmu-miR-207
- mmu-miR-466l-5p
- mmu-miR-329-3p
- mmu-miR-5106
- mmu-miR-342-3p
- mmu-miR-149-5p
- mmu-miR-3067-5p
- mmu-miR-297a-5p

microRNA set: cargo receptor activity (GO:0038024)
